Organism: Homo sapiens
Source: Gene Ontology annotations
Aspect: molecular function
Evidence codes: IEA electronic annotation

Genes annotated directly (1):
- POLR1E (RNA polymerase I subunit E): enables, IEA

GO term: RNA polymerase I general transcription initiation factor binding
Binding to an RNA polymerase I transcription factor, a protein required to initiate or regulate transcription by RNA polymerase I.
Identifier: GO:0001179
Parent terms: is a general transcription initiation factor binding
